Organism: Bos taurus
Source: Gene Ontology annotations
Aspect: molecular function
Evidence codes: IBA biological aspect of ancestor; IEA electronic annotation; ISS sequence or structural similarity

Genes annotated directly (6):
- SCP2 (sterol carrier protein 2): enables, IBA
- ACAA1: enables, IEA
- ACAT1: enables, IEA; IBA
- ACAT2: enables, IEA
- HADHB (hydroxyacyl-CoA dehydrogenase trifunctional multienzyme complex subunit beta): enables, IBA
- ACAA2: enables, IEA; ISS; IBA

GO term: acetyl-CoA C-acetyltransferase activity
Catalysis of the reaction: 2 acetyl-CoA = CoA + acetoacetyl-CoA.
Identifier: GO:0003985
Parent terms: is a acetyl-CoA C-acyltransferase activity; is a C-acetyltransferase activity
